PAX1 (paired box 1)
Homo sapiens, ChEA3 tissue library, brain

Content: genes co-expressed with the factor in samples of this tissue

Co-expressed genes (300):
RP11-483E23.9, OR7E162P, XXBAC-BPGBPG24O18.1, MTR, DUTP7, MYF5, AC138517.6, MICB, FXYD3, STARD8, TEX26, AC016907.2, RP11-453E17.4, ATP1B1, CYP4F3, HOXA13, HPN, OR13C1P, OR8R1P, RP11-47I22.4, ZNF750, OR1B1, H2AP, CCDC73, AKR1D1P1,
GRAMD4P7, CTC-493P15.2, FAM204CP, MTCO3P42, CA5A, RP11-146D12.5, RP11-493G17.4, RP11-1060J15.3, RP11-90D4.4, HMGB3P7, RP1-73A14.2, DDX39B, MORF4L1P7, KCNH6, RASSF6, MTCO1P47, RNF125, RP11-210N13.1, LHX8, LILRB5, SAR1B, C22orf42, PLA2G2D, FAM90A6P, RP11-638L3.4,
RP11-468N14.10, RPL7L1P7, TPPP2, CACNG2, RP4-701O16.5, RPS3P2, NOS2P2, TOPORSLP, HACE1, AC115115.4, LINS1, RP11-93B21.1, UBTFL11, RP11-574M7.2, HERC2P9, SLC16A7, AC016712.1, AF131215.1, PLEKHA5, AEBP2, WDR97, SSBP2, CTD-2020P22.1, NPAP1, RP11-96K14.1,
KCNJ5, CRKL, FOLH1, SPRY3, LYG1, FCRL6, RP11-409O11.3, ZEB2, XTBD1P1, RP11-15P13.1, PARP8, RP11-169L17.3, SLC6A14, SLC8A1, PDS5B, CLK1, GSTA4, IGF1, TCAM1P, AIRE, LDHAL6CP, SEC14L3, AF186192.5, HSD17B13, EXOSC6,
MRPS6P2, RP11-507K13.6, LRRC25, RP11-203I2.2, OR7E59P, ZNF382, KLRD1, OR52V1P, LHX6, AKR1B10P2, KCNE4, RP11-629F19.1, CH17-248H7.2, TRIM15, OR7C1, IGLV8OR8-1, LPAR6, AC073065.3, PURA, FUT2, RPS29P26, TXNL4B, PARP15, RP11-504P24.3, PRDM14,
CNKSR3, AC002429.5, AC073135.4, GK5, KRT2, KLRG1, MTO1, BEND4, IGKV2OR2-8, RP11-457M11.6, ASB17, IGKV2OR2-2, RP11-295P9.2, ANAPC15, RP4-590F24.1, CTB-152G17.5, LSMEM1, TIMM23B, FMR1, RP1-13D10.5, KRTAP9-2, OR4C3, OR52E8, RBM22P12, CYP11A1,
DDX6, CYSLTR1, PPP1R26P4, PRELID3BP7, CCT4P2, APOBEC3H, ABCA9, RP11-126M14.1, ZNF224, ZNF627, SERPINA10, LRRC74B, ABRAXAS2, TBC1D10B, CTC-281F24.3, SLC38A11, TRIM60P17, EFCAB5, MORC4, ZNF595, BLTP3A, RP11-848G14.2, PDE12, ATP10B, FOXN2,
NAPG, ZFYVE9P2, AC092881.1, OPRM1, ARIH1, YWHAG, SRD5A2, AC069063.2, OR12D3, PLA2G2E, HMGN1P12, RP4-633H17.2, OR4A10P, NDUFB5P1, RP11-749H20.3, LMOD2, ZC3H11D, ARHGAP15, HELB, NR2E3, RP11-231C14.8, KRTAP12-2, CD96, ACTB, CFAP69,
OR7A1P, ZNF736, HOXA6, DPP8, ZNF518B, KLRK1, MCF2L2, AC009060.1, KLHL41, OLA1P2, STARD7, NFAT5, HTN1, TSPYL1, RP11-1137G4.4, FRK, HECA, ATP6V1G1P7, ZNF662, ZFAND1, HMGB1P13, ZNF969P, GDAP2, APOBEC3G, MEIS3P2,
LINC02898, OGA, NBPF5P, RP11-526I8.2, POU5F2, HENMT1, ANKRD20A5P, IKZF3, TMEM212, AC079248.1, RUNX3, RP11-571E6.1, OR52P1, RBPJ, LEKR1, ADH4, KLK2, PPIP5K2, OPRD1, LANCL3, ANKRD44, RP11-3K24.1, ANKRD30BP2, AC093166.4, AC009237.2,
MEOX2, SULT1B1, CPM, KCNK6, RP11-769N22.2, HNRNPA1P7, LIMCH1, RP11-131J4.12, ATP5PDP4, HTN3, RPS6KA5, NDUFA3P2, SNX2P2, RIMKLB, ZNF483, DELEC1, CLN5, CPEB3, ZNF66, TRPM7, FCF1P2, IL12B, IGBP1P5, L3MBTL4, ALPK1,
RP3-452M16.1, OR6R1P, RP11-331N16.1, ITCH, RP5-1000K24.2, ZNF568, NECTIN4-AS1, CAMP, MCOLN3, AP002962.1, ANKRD20A19P, TPCN2, R3HCC1L, PATE2, HTRA4, DAZ4, LRP6, UBE2W, OR4C4P, DPY19L1P1, TECRL, CCR4, DCDC2C, LRRTM2, SYS1-DBNDD2
